Organism: Homo sapiens
Source: Probes & Drugs

Targets (12):
- MTOR (mechanistic target of rapamycin kinase): inhibitor; biochemical pActivity 6.42
- PDGFRB (platelet derived growth factor receptor beta): inhibitor; biochemical pActivity 5.81
- PI4KA (phosphatidylinositol 4-kinase alpha): inhibitor; biochemical pActivity 7.02
- PI4KB (phosphatidylinositol 4-kinase beta): inhibitor; biochemical pActivity 6.06
- PIK3C2A (phosphatidylinositol-4-phosphate 3-kinase catalytic subunit type 2 alpha): inhibitor; biochemical pActivity 5.77
- PIK3C2B (phosphatidylinositol-4-phosphate 3-kinase catalytic subunit type 2 beta): inhibitor; biochemical pActivity 7.25
- PIK3C2G (phosphatidylinositol-4-phosphate 3-kinase catalytic subunit type 2 gamma): inhibitor
- PIK3CA (phosphatidylinositol-4,5-bisphosphate 3-kinase catalytic subunit alpha): inhibitor; biochemical pActivity 8.77; cellular pActivity 9.05
- PIK3CB (phosphatidylinositol-4,5-bisphosphate 3-kinase catalytic subunit beta): inhibitor; biochemical pActivity 7.71
- PIK3CD (phosphatidylinositol-4,5-bisphosphate 3-kinase catalytic subunit delta): inhibitor; biochemical pActivity 9.09
- PIK3CG (phosphatidylinositol-4,5-bisphosphate 3-kinase catalytic subunit gamma): inhibitor; biochemical pActivity 8.8
- PRKDC (protein kinase, DNA-activated, catalytic subunit): inhibitor; biochemical pActivity 5.9

Compound: PFE-PKIS 40
